GO term: PTW/PP1 phosphatase complex
Species: Aspergillus nidulans FGSC A4
Database: Gene Ontology annotations
Description: A protein serine/threonine phosphatase complex that contains a catalytic subunit (PPP1CA, PPP1CB or PPP1CC) and the regulatory subunits PPP1R10 (PNUTS), TOX4 and WDR82, and plays a role in the control of chromatin structure and cell cycle progression during the transition from mitosis into interphase.
Identifier: GO:0072357
Parent terms: is a protein phosphatase type 1 complex
Aspect: cellular component
Evidence codes: IEA electronic annotation

Genes annotated directly (1):
- ANIA_10088 (putative protein phosphatase PP1 regulatory subunit Sds22): part of, IEA
